chromatin looping
Drosophila melanogaster, Gene Ontology annotations

A chromatin organization process that starts with the loading of an extrusion motor (by an SMC family complex) onto the chromatin, followed by chromatin extrusion that stops at loop anchoring sites on the chromosome.

Identifier: GO:0140588
Synonyms: chromatin loop assembly; DNA loop extrusion
Parent terms: is a chromatin organization
Aspect: biological process
Evidence codes: IEA electronic annotation; IGI genetic interaction; IMP mutant phenotype; NAS non-traceable author statement

Genes annotated directly (11):
- Nse4 (Non-SMC element 4): involved in, NAS PMID:23555814
- Nipped-B (Nipped-B): involved in, IGI with ct PMID:10353901; IEA
- MAGE (MAGE): involved in, NAS PMID:23555814
- Nse1 (Non-SMC element 1): involved in, NAS PMID:23555814
- SMC6 (Structural maintenance of chromosomes 6): involved in, NAS PMID:23555814
- Cp190 (Centrosomal protein 190kD): involved in, IMP PMID:21981916
- CG11504 (uncharacterized protein): involved in, IMP PMID:40499548
- cerv (cervantes): involved in, NAS PMID:23555814
- Trl (Trithorax-like): involved in, IMP PMID:40499548
- SMC5 (Structural maintenance of chromosomes 5): involved in, NAS PMID:23555814
- qjt (quijote): involved in, NAS PMID:23555814

Complexes and other annotated entities (2):
- SMC5-SMC6 SUMO ligase complex, qjt variant: involved in, NAS PMID:23555814
- SMC5-SMC6 SUMO ligase complex, cerv variant: involved in, NAS PMID:23555814
